MYB10 binding targets
Arabidopsis thaliana, Plant Cistrome DAP-seq (O'Malley et al. 2016)

Family: MYB
Product: myb domain protein 10
GEO sample: GSM1925414
Assay: DAP-seq on PCR-amplified, unmethylated leaf genomic DNA
Peaks: 847
Target rule: peak summit from 1,000 bp upstream to 200 bp downstream of the gene start

Genes with a peak near their start (279):
MIR835, TRP1, AT1G75150, MAPKKK18, SNOR108, Pnsl5, CB5-B, AT5G53710, AT5G14410, ABCG26, AT1G28680, AT1G67350, NEK5, AT5G13720, AT1G23120, OFP5, AT5G46810, AT1G22410, AT2G43160, AT5G26220, AT1G08040, AAE2, AT5G42200, AT2G01010, AT3G44765,
CYP83A1, AT2G28960, ZFP8, AT5G44730, AT4G40085, AT1G71691, AT1G05925, DET1, TAFII15, AT1G76960, AT5G02540, HSP93-III, AT5G30490, AT1G34350, ELF3, BIO1, AT3G57785, AT3G22540, MTHFR1, AT5G05640, AT5G14150, AT3G15770, AT3G27570, WRKY56, AT2G06845,
AT2G43760, AT3G41979, AT4G38080, CBR, FD3, PTR6, OASB, HTH, AT5G14160, AT1G75180, AT5G24760, KAT5, AT2G22930, AT2G30850, AT5G08250, AT3G02880, AGP19, AT1G07885, AT4G24070, AT3G08890, AT1G76550, CSA1, ADT4, AT1G20220, AT4G08210,
AT4G15545, ATRAD17, AT5G19485, APR1, AT3G08630, SMT1, AT3G26960, ALDH3F1, DRL1, AT1G06240, AT4G21926, GUN1, 4CL3, AT2G12557, AT5G23750, AT5G62210, AT2G44430, F3H, AT1G61670, AT3G10845, AT4G01870, AT1G06550, AT1G76065, GSTF9, PP2-A4,
AT2G36290, AT5G42232, AT3G13590, ATR2, SAM1, AT1G30300, AT1G68185, AT1G33170, AT3G63445, AT4G13490, CSR1, KPL, CLPB4, AT1G67700, AT5G60060, AT2G01600, APX1, AT2G30150, AT5G09820, FRS1, AT1G66810, AT2G22905, AT1G23110, AT3G11780, AT2G45300,
TLP1, AT4G35080, C4H, AT2G43720, AT1G11850, RHA3B, SAM-2, AKN2, AT5G02580, TIL1, AT1G75160, AT4G21630, AT4G29970, NPC5, AT1G72510, AT4G39970, DHNAT1, RAD52-2, PAL4, AT3G48880, chx28, RGTA1, AT5G42830, PAL1, AT1G48570,
PIP2;5, FTSZ1-1, AT1G12570, CRLK2, AT3G52170, AT4G28460, AT3G11800, ILL6, AT3G10840, CYP710A2, AT4G28450, AT1G79990, AT1G07702, AT3G48840, AT5G55010, AT5G15870, AT1G11360, AT1G29880, ROP2, AT2G24592, RWA4, DHS1, AT1G06560, AT1G47970, CCD1,
UMAMIT8, PAP29, CBL, AVP1, AT1G66110, AT4G31200, AGL61, EMB1144, WNK4, LysoPL2, LPR1, TSB1, AT5G26731, RAN4, 4CL1, AT2G33705, AT1G21470, HSL1, CCoAOMT1, AT5G48335, AT1G76070, BOU, GEA6, AT2G46550, AT5G66120,
PAL2, AT1G02110, AT1G66820, NHL3, AT4G39930, AT4G27570, ALKBH2, AT4G13450, AT1G26815, AT5G15880, RALFL32, AT1G12411, MS2, AT5G43930, YLS5, NCRK, AT5G49860, ALDH2B7, RHS8, AT2G29600, AT2G01023, PHT2;1, RANGAP1, PP2-B14, AT4G34960,
AT1G75190, AT3G02360, AT1G21722, AT1G58390, ATMS1, AT2G36295, WRKY24, LAP5, AT5G19060, AT3G51230, AT5G53720, AT5G22700, AT1G68850, AT2G24700, AT5G51580, AT2G04400, AT2G36881, GSTU20, ABCG2, ALDH3H1, AT2G14692, ddf2, AT2G46320, AT2G17680, ADT6,
AT1G80865, MEE3, AT1G47480, APG2, VAMP725, AT3G17130, MAPR3, AT5G28500, AT2G28970, AT2G28940, AT5G51380, MAT3, IAA28, AT1G48360, AT1G24600, AT4G22753, CP12-3, AT4G30900, CYP98A3, MEE32, TRM14, AT1G01350, AT1G55210, AT4G29020, AT5G09840,
CINV1, PUP8, AT3G54085, AT4G35880
